Organism: Danio rerio
Source: Alliance of Genome Resources disease annotations
Evidence codes: IEA electronic annotation

Associated genes (1):
- aars2 (alanyl-tRNA synthetase 2, mitochondrial (putative)): implicated via orthology, IEA based on AARS2 (Hsa)

Disease: progressive leukoencephalopathy with ovarian failure
An leukodystrophy characterized by loss of motor and cognitive skills, usually with onset in young adulthood, that has material basis in compound heterozygous mutation in the AARS2 gene on chromosome 6p21.
Identifier: DOID:0070396
Synonyms: LKENP
Parent terms: is a autosomal recessive disease; is a leukodystrophy; is a ovarian disease; is a Leukoencephalopathies
